# regulation of intracellular steroid hormone receptor signaling pathway

Organism: Rattus norvegicus
Source: Gene Ontology annotations
Aspect: biological process
Evidence codes: ISO sequence orthology

Any process that modulates the frequency, rate or extent of the activity of any intracellular steroid hormone receptor signaling pathway.

Genes annotated directly (1):
- Ghrhr (growth hormone releasing hormone receptor): acts upstream of or within, ISO

Further genes annotated to more specific terms (90):
- Akap13 (A-kinase anchoring protein 13)
- Ar (androgen receptor)
- Bdnf (brain-derived neurotrophic factor)
- Bmal1 (basic helix-loop-helix ARNT like 1)
- Brca1 (BRCA1, DNA repair associated)
- Calr (calreticulin)
- Carm1 (coactivator-associated arginine methyltransferase 1)
- Cdk12 (cyclin-dependent kinase 12)
- Clock (clock circadian regulator)
- Cnot1 (CCR4-NOT transcription complex, subunit 1)
- Cnot2 (CCR4-NOT transcription complex, subunit 2)
- Cnot9 (CCR4-NOT transcription complex subunit 9)
- Crebrf (CREB3 regulatory factor)
- Cry1 (cryptochrome circadian regulator 1)
- Cry2 (cryptochrome circadian regulator 2)
- Cyp7b1 (cytochrome P450 family 7 subfamily B member 1)
- Dab2 (DAB adaptor protein 2)
- Ddrgk1 (DDRGK domain containing 1)
- Ddx5 (DEAD-box helicase 5)
- Dnaaf4 (dynein axonemal assembly factor 4)
- Ep300 (EP300 lysine acetyltransferase)
- Esr2 (estrogen receptor 2)
- Foxa1 (forkhead box A1)
- Foxh1 (forkhead box H1)
- Foxp1 (forkhead box P1)
- Fshr (follicle stimulating hormone receptor)
- Hdac1 (histone deacetylase 1)
- Hdac2 (histone deacetylase 2)
- Hdac6 (histone deacetylase 6)
- Heyl (hes-related family bHLH transcription factor with YRPW motif-like)
- Hmga2 (high mobility group AT-hook 2)
- Igf1 (insulin-like growth factor 1)
- Isl1 (ISL LIM homeobox 1)
- Kank2 (KN motif and ankyrin repeat domains 2)
- Kdm5d (lysine demethylase 5D)
- Kmt2d (lysine methyltransferase 2D)
- Lats1 (large tumor suppressor kinase 1)
- Lbh (LBH regulator of WNT signaling pathway)
- Lmo1 (LIM domain only 1)
- Lmo3 (LIM domain only 3)
- Med1 (mediator complex subunit 1)
- Ncoa2 (nuclear receptor coactivator 2)
- Ncoa3 (nuclear receptor coactivator 3)
- Ncor1 (nuclear receptor co-repressor 1)
- Ncor2 (nuclear receptor co-repressor 2)
- Nodal (nodal growth differentiation factor)
- Nr0b1 (nuclear receptor subfamily 0, group B, member 1)
- Nr3c1 (nuclear receptor subfamily 3, group C, member 1)
- Ntrk2 (neurotrophic receptor tyrosine kinase 2)
- Pagr1 (Paxip1-associated glutamate-rich protein 1)
- Pak1 (p21 (RAC1) activated kinase 1)
- Park7 (Parkinsonism associated deglycase)
- Parp1 (poly (ADP-ribose) polymerase 1)
- Per1 (period circadian regulator 1)
- Phb1 (prohibitin 1)
- Phb2 (prohibitin 2)
- Pias2 (protein inhibitor of activated STAT, 2)
- Ppp5c (protein phosphatase 5, catalytic subunit)
- Prmt2 (protein arginine methyltransferase 2)
- Psmc3ip (PSMC3 interacting protein)
- Pten (phosphatase and tensin homolog)
- Rhoa (ras homolog family member A)
- Rnf14 (ring finger protein 14)
- Rnf6 (ring finger protein 6)
- Safb2 (scaffold attachment factor B2)
- Sfrp1 (secreted frizzled-related protein 1)
- Shq1 (SHQ1, H/ACA ribonucleoprotein assembly factor)
- Sirt1 (sirtuin 1)
- Skp2 (S-phase kinase associated protein 2)
- Smarca4 (SWI/SNF related BAF chromatin remodeling complex subunit ATPase 4)
- Srarp (steroid receptor associated and regulated protein)
- Src (SRC proto-oncogene, non-receptor tyrosine kinase)
- Strn3 (striatin 3)
- Taf1 (TATA-box binding protein associated factor 1)
- Tcf21 (transcription factor 21)
- Tcf7l2 (transcription factor 7 like 2)
- Thap11 (THAP domain containing 11)
- Tp63 (tumor protein p63)
- Trim68 (tripartite motif containing 68)
- Uba5 (ubiquitin-like modifier activating enzyme 5)
- Ube2i (ubiquitin-conjugating enzyme E2I)
- Ufl1 (Ufm1-specific ligase 1)
- Ufm1 (ubiquitin-fold modifier 1)
- Ufsp2 (UFM1-specific peptidase 2)
- Usp26 (ubiquitin specific peptidase 26)
- Vps11 (VPS11 core subunit of CORVET and HOPS complexes)
- Vps18 (VPS18 core subunit of CORVET and HOPS complexes)
- Wbp2 (WW domain binding protein 2)
- Zbtb7a (zinc finger and BTB domain containing 7A)
- Zfp366 (zinc finger protein 366)

Identifier: GO:0033143
Parent terms: is a regulation of intracellular signal transduction
Regulates: regulates nuclear receptor-mediated steroid hormone signaling pathway
Child terms with annotated genes: negative regulation of intracellular steroid hormone receptor signaling pathway (45); positive regulation of intracellular steroid hormone receptor signaling pathway (26); regulation of intracellular estrogen receptor signaling pathway (38); regulation of androgen receptor signaling pathway (32); regulation of nuclear receptor-mediated glucocorticoid signaling pathway (16)
